Organism: Rattus norvegicus
Source: Gene Ontology annotations
Aspect: biological process
Evidence codes: IBA biological aspect of ancestor; IDA direct assay; IEA electronic annotation; IMP mutant phenotype; ISO sequence orthology; ISS sequence or structural similarity

Genes annotated directly (16):
- Cyp4a8 (cytochrome P450, family 4, subfamily a, polypeptide 8): involved in, IBA
- Alox12b (arachidonate 12-lipoxygenase, 12R type): involved in, ISS; IBA; ISO
- Aloxe3 (arachidonate epidermal lipoxygenase 3): involved in, ISS; IBA; IEA; ISO
- Cyp4a3 (cytochrome P450, family 4, subfamily a, polypeptide 3): involved in, IDA PMID:10362749; IBA
- Cyp2j3 (cytochrome P450, family 2, subfamily j, polypeptide 3): involved in, IEA
- Alox12 (arachidonate 12-lipoxygenase, 12S type): involved in, ISS; ISO
- Cyp2c55 (cytochrome P450, family 2, subfamily c, polypeptide 55): acts upstream of or within, ISO
- Ephx2 (epoxide hydrolase 2): involved in, IMP PMID:16962614
- Cyp4a1 (cytochrome P450, family 4, subfamily a, polypeptide 1): involved in, IDA PMID:10362749; IBA
- Alox15b (arachidonate 15-lipoxygenase, type B): involved in, IBA; ISO
- Cyp4a2l1 (cytochrome P450, family 4, subfamily a, polypeptide 2 like 1): involved in, IDA PMID:10362749; IBA
- Cyp4a2 (cytochrome P450, family 4, subfamily a, polypeptide 2): involved in, IDA PMID:10362749; IBA
- Alox15 (arachidonate 15-lipoxygenase): involved in, ISS; ISO
- Cyp2c24 (cytochrome P450, family 2, subfamily c, polypeptide 24): acts upstream of or within, ISO
- Gstm7 (glutathione S-transferase, mu 7): involved in, IEA
- Gstp1 (glutathione S-transferase pi 1): involved in, IEA; ISO

Genes annotated directly: involved in, ISO (4):
Cyp2j4, Gsta1, Gstm2, Pnpla8

Shown not to apply (1):
- Alox12 : involved in, ISO

GO term: linoleic acid metabolic process
The chemical reactions and pathways involving linoleic acid, an unsaturated omega-6 fatty acid that has the molecular formula C18H32O2.
Identifier: GO:0043651
Synonyms: linoleic acid metabolism
Parent terms: is a long-chain fatty acid metabolic process; is a unsaturated fatty acid metabolic process; is a olefinic compound metabolic process
